GO term: 5-hydroxymethyl-dUMP N-hydrolase activity
Species: Sus scrofa
Database: Gene Ontology annotations
Description: Catalysis of the reaction: 5-hydroxymethyl-dUMP + H2O = 2-deoxy-D-ribose 5-phosphate + 5-hydroxymethyluracil.
Identifier: GO:0070694
Parent terms: is a hydrolase activity, hydrolyzing N-glycosyl compounds
Aspect: molecular function
Evidence codes: IBA biological aspect of ancestor; IEA electronic annotation

Genes annotated directly (2):
- DNPH1 (2'-deoxynucleoside 5'-phosphate N-hydrolase 1): enables, IEA; IBA
- DCTD (dCMP deaminase): enables, IEA
